Organism: Mus musculus
Source: Enrichr library MGI Mammalian Phenotype Level 4 2024
Set type: genes associated with a phenotype
Resource: http://www.informatics.jax.org/

Genes (15):
Ctf1 Fstl3 Socs7 Ffar4 Lep Agpat2 Oprm1 Esr2 Bmal1 Kmt2b Akt2 Pcsk2 Tub Rapgef3 Gcgr

Gene list: Enlarged Pancreatic Islets MP:0009171
